Transcription factor: CPXCR1 (CPX chromosome region candidate 1)
Species: Homo sapiens
Database: ChEA3 tissue library, heart
Content: genes co-expressed with the factor in samples of this tissue

Co-expressed genes (300):
SGO1P2, AARS1P1, AC009965.1, AC124944.4, AF254982.2, AP000244.11, CDY6P, CFTRP3, CH17-132F21.4, CST2P1, CTD-2011G17.1, CTD-2535P7.2, CTD-3020H12.3, CYCSP22, CYP2C61P, GU182353.1, IGHV3OR16-10, IGLVVI-25-1, KRT128P, KRTAP8-3P, MED28P4, MTCYBP5, NPS, OR10T2, OR4K5,
OR52J3, OR5BN1P, OR7G3, OR8U1, PIGPP4, POU5F1P7, PPIAP17, PRR21, RBM22P7, RP1-90J4.2, RP11-1137G4.4, RP11-113D6.3, RP11-154D9.1, RP11-163O19.10, RP11-281H11.2, RP11-285A15.1, RP11-296L20.1, RP11-323K10.1, RP11-344A7.1, RP11-407A16.8, RP11-44K6.5, RP11-488I4.2, RP11-528M18.3, RP11-536C10.21, RP11-589M2.1,
RP11-726G23.6, RP11-796L2.1, RP11-80F22.16, RP13-643D4.1, RP3-357I16.1, RPS29P24, RPS29P25, TRIM60P16, VENTXP2, XXBAC-BPG13B8.11, AC073464.6, CTD-2336O2.2, DEFA7P, IGHV3-29, RP11-408E5.6, AC062022.1, AC112719.1, RP11-492C2.1, RAB28P3, OR4Q2, RP11-740C1.2, RP3-358H7.1, RP3-431P23.2, SLC20A1P3, UBE2D3P4,
WASF5P, AC003958.6, LRRC34P1, RP11-1079J22.1, ACTR3BP5, OR4F6, OR7E160P, RP11-715F10.6, RP3-455E7.1, RP11-56P9.6, GAPDHP53, PRAMEF22, RPSAP35, IGFL1P2, KATNBL1P4, ELL2P3, RP1-152L7.9, KRTAP4-5, OR4K3, RP4-614C10.5, ACTR3BP1, OR4A50P, DEFB126, FTLP19, VN1R32P,
RP11-222O23.1, NUP210P1, CTD-2026D23.1, RP3-378P9.2, RP11-559N14.6, ZNF101P1, RP3-416J7.1, FKBP4P8, RP11-10A7.1, RP11-108N13.1, RP11-12N13.2, CTD-2351A8.1, ANHX, GUSBP12, RP11-197O8.1, RP11-33E15.1, RP11-745K9.2, TCP11X3P, RP11-223J15.2, LL22NC03-23C6.12, LL22NC03-30E12.11, AC009963.4, RP11-535I24.2, HNRNPRP2, OR1I1,
RCC2P2, RAB9BP1, PGBD4P2, VN1R35P, XGY1, RP1-151B14.9, IGLVI-56, RPS6P23, MRPS21P2, MTND2P6, SNX33P1, PIEZO1P2, NACAP6, OR5J1P, RP11-638D14.1, IZUMO3, ZCCHC13, RP11-368E13.1, FMO11P, RP11-536C10.20, NOTCH2P1, AJ239321.3, REXO1L3P, RP11-10A14.8, OR6C72P,
BIRC8, RBMY2EP, MRPL57P6, AC003045.1, RP11-358N4.6, RP11-18B16.1, NTF6A, RP11-587P21.1, RP11-395B20.2, HMGB1P42, CH17-38B12.4, AC010468.3, USP9YP26, RP11-467L19.6, RPS17P17, RPL5P2, MARK2P11, LARP7P1, NENFP3, RP11-429G17.2, RP11-657G5.2, MTCO1P43, FAM90A10, OR14I1, LLPHP1,
TEX13A, RP11-829H16.1, VN1R92P, ZNF736P1Y, RP11-570J4.2, KRTAP27-1, PYY3, AF238378.7, OR2G3, OR4G2P, DUX4L33, RP11-317O24.3, OR13Z3P, RP1-267D11.1, RP4-775C13.3, OR5F1, SRGNP1, C1QL1P1, CTD-2358C21.2, MSANTD2P1, RFPL4AP7, RP11-432M8.6, RP11-536C10.10, RP11-643N23.1, RP5-964H19.2,
ZACNP1, OR5BL1P, TRIM77BP, CTB-47B8.4, CST9LP1, AB019438.66, ABC12-47043100G14.2, ABC8-43014700C16.1, ABC9-43961700F1.1, ABHD17AP7, AC004386.3, AC005040.3, AC005042.1, AC005176.3, AC005626.3, AC005794.1, AC006070.12, AC006133.3, AC006335.10, AC006445.1, AC006499.9, AC007064.29, AC007136.1, AC007322.3, AC007322.5,
AC007967.2, AC008622.1, AC008641.1, AC008746.10, AC008984.5, AC008984.6, AC009121.1, AC009237.13, LINC03052, AC009237.6, AC009480.4, AC009491.1, AC009518.3, AC009892.2, AC009969.1, AC010086.5, AC010141.1, AC010141.6, AC010141.8, AC010154.2, AC010518.2, AC010518.3, AC011380.1, AC012363.1, AC015818.6,
AC016734.1, AC018902.1, AC019185.3, AC022210.1, AC023274.4, AC026449.1, AC037482.2, AC055866.1, AC063956.1, AC063956.2, AC069499.1, AC073130.2, AC078974.2, AC079150.2, AC083939.1, AC087651.1, AC090955.5, AC091304.1, AC092580.2, AC092628.3, AC096649.1, AC097463.1, AC097463.2, AC098784.1, AC103563.5,
AC104581.1, AC105009.1, AC106883.1, AC107399.1, AC113618.2, AC114755.2, AC114973.1, AC133104.2, AC134915.1, AC135999.2, AC136352.1, AC136616.3, AC137675.1, AC151960.1, ADAM20P2, ADAM20P3, AE000660.21, AF196972.10, AF213884.1, AGPAT5P1, AL031601.4, AL049872.1, AL135842.1, AL138751.1, AL158839.1
